# JURKAT

Organism: Homo sapiens
Source: Harmonizome dataset COSMIC Cell Line Gene CNV Profiles
Set type: cell line
Association: gene-cell line associations by copy number variation of gene across cell lines
Measurement: copy number variation by microarray

Human T cell leukemia, established from the peripheral blood of a 14-year-old boy with acute lymphoblastic leukemia (ALL) at first relapse in 1976; often this cell line is called JM (JURKAT and JM are derived from the same patient and are sister clones), occasionally JM may be a subclone with somewhat divergent features. (BRENDA Tissue and Enzyme Source Ontology, BTO_0000661)

Low copy number (23):
- TRAV20 (T cell receptor alpha variable 20)
- TRD (T cell receptor delta locus)
- TRA (T cell receptor alpha locus)
- TRAC (T cell receptor alpha constant)
- TRDC (T cell receptor delta constant)
- TARP (TCR gamma alternate reading frame protein)
- IFNW1 (interferon omega 1)
- IFNA21 (interferon alpha 21)
- IFNA4 (interferon alpha 4)
- IFNA17 (interferon alpha 17)
- IFNA16 (interferon alpha 16)
- IFNA10 (interferon alpha 10)
- IFNA7 (interferon alpha 7)
- IFNA14 (interferon alpha 14)
- IFNA22P (interferon alpha 22, pseudogene)
- IFNA5 (interferon alpha 5)
- KLHL9 (kelch like family member 9)
- IFNA6 (interferon alpha 6)
- IFNA13 (interferon alpha 13)
- IFNA2 (interferon alpha 2)
- IFNA8 (interferon alpha 8)
- IFNA1 (interferon alpha 1)
- IFNE (interferon epsilon)
